Carney complex
Homo sapiens, DISEASES (Jensen lab), knowledge channel; confidence from 1 to 5

A syndrome characterized by myxomas, spotty pigmentation of the skin and endocrine overactivity.

Identifier: DOID:0050471
Synonyms: CAR; Carney complex, type 1; Carney complex, type 2; Carney complex, type I; Carney complex, type II; Carney Myxoma Endocrine Complex
Parent terms: is a autosomal dominant disease; is a syndrome; is a Skin Abnormalities; is a Myxoma; is a Multiple Abnormalities

Genes annotated directly (1):
- PRKAR1A (protein kinase cAMP-dependent type I regulatory subunit alpha): confidence 5, MedlinePlus
